Transcription factor: PEX2 (ubiquitin-protein ligase peroxin 2)
Organism: Saccharomyces cerevisiae
Source: TFLink, small-scale evidence

Targets (6):
- FSH3 (putative serine hydrolase): reverse transcription pcr [Yeastract]; PMID 15494396, 24170807
- PEX2 (ubiquitin-protein ligase peroxin 2): reverse transcription pcr [Yeastract]; PMID 15494396, 24170807
- RNR2 (ribonucleotide-diphosphate reductase subunit RNR2): reverse transcription pcr [Yeastract]; PMID 15494396, 24170807
- RNR3 (ribonucleotide-diphosphate reductase subunit RNR3): reverse transcription pcr [Yeastract]; PMID 15494396, 24170807
- RNR4 (ribonucleotide-diphosphate reductase subunit RNR4): reverse transcription pcr [Yeastract]; PMID 15494396, 24170807
- YLR345W (bifunctional fructose-2,6-bisphosphate 2-phosphatase/6-phosphofructo-2-kinase): reverse transcription pcr [Yeastract]; PMID 15494396, 24170807
